Organism: Rattus norvegicus
Source: Gene Ontology annotations
Aspect: biological process
Evidence codes: IEA electronic annotation; ISO sequence orthology

Genes annotated directly (5):
- Irgm (immunity-related GTPase M): involved in, ISO
- Lrsam1 (leucine rich repeat and sterile alpha motif containing 1): involved in, IEA; ISO
- Optn (optineurin): involved in, ISO
- Rnf31 (ring finger protein 31): involved in, IEA; ISO
- Tbk1 (TANK-binding kinase 1): involved in, IEA; ISO

Genes annotated directly: acts upstream of or within, ISO (5):
Tlr2, Mapk3, Nod2, Ripk2, Nod1

GO term: positive regulation of xenophagy
Any process that activates or increases the frequency, rate or extent of xenophagy.
Identifier: GO:1904417
Synonyms: up regulation of xenophagy; up-regulation of xenophagy; upregulation of xenophagy
Parent terms: is a positive regulation of macroautophagy; is a positive regulation of defense response; is a positive regulation of response to external stimulus; is a regulation of xenophagy
Regulates: positively regulates xenophagy
